Human rhinovirus B83 1C
Homo sapiens, Enrichr library Virus-Host PPI P-HIPSTer 2020

Set type: human proteins that interact, or are predicted to interact, with a virus or viral protein
Resource: http://phipster.org/

Genes (44):
CSNK2A1, CSMD2, DNAL4, CFHR5, CD101, ICOS, VCAM1, TIMD4, CD8A, HAPLN1, DYNLL1, ICAM1, BRCA1, SCN2B, CD55, SRPX, ITSN1, FN1, NMT1, CSMD1, SVEP1, CFHR2, BAG3, CFHR4, GRB2,
SRC, C4BPB, APP, CFH, JAML, IGSF3, VSTM2B, ATM, DYNLL2, CFHR3, MPZL3, NPM1, SELP, FBLN7, CD8B, EP300, STAT1, CFHR1, STAT3
